# POU domain binding

Organism: Sus scrofa
Source: Gene Ontology annotations
Aspect: molecular function
Evidence codes: IEA electronic annotation

Binding to a POU domain of a protein. The POU domain is a bipartite DNA binding domain composed of two subunits separated by a non-conserved region of 15-55 amino acids; it is found in several eukaryotic transcription factors.

Genes annotated directly: enables, IEA (4):
NFKBIZ POU2AF1 POU2AF2 POU2AF3

Identifier: GO:0070974
Parent terms: is a protein domain specific binding
